G1/S transition of mitotic cell cycle (GO:0000082)
Drosophila melanogaster, FlyEnrichr library GO Biological Process 2018

Set type: genes annotated to a Gene Ontology biological process

Genes (11):
Cdk2, E2f1, CycE, Ras85D, Cdk1, Rca1, wts, PpV, Cdk8, E2f2, Rheb
